Organism: Homo sapiens
Source: miEAA, miRPathDB GO Cellular component mature

microRNAs (5):
hsa-miR-101-3p hsa-miR-1226-3p hsa-miR-3174 hsa-miR-6514-3p hsa-miR-921

microRNA set: HULC complex
